GO term: negative regulation of calcium-dependent ATPase activity
Species: Mus musculus
Database: Gene Ontology annotations
Description: Any process that stops, prevents or reduces the frequency, rate or extent of calcium-dependent ATPase activity.
Identifier: GO:1903611
Synonyms: down regulation of calcium-dependent ATPase activity; down-regulation of calcium-dependent ATPase activity; downregulation of calcium-dependent ATPase activity
Parent terms: is a negative regulation of ATP-dependent activity
Aspect: biological process
Evidence codes: IDA direct assay; ISO sequence orthology

Genes annotated directly (2):
- Zfas1 (zinc finger, NFX1-type containing 1, antisense RNA 1): acts upstream of or within, IDA (occurs in cardiac muscle cell; has input Atp2a2) PMID:31819041
- Rgn (regucalcin): involved in, ISO
